Organism: Rattus norvegicus
Source: Reactome, Enrichment Map gene sets
Note: members projected from human orthologs

Genes (38):
Psmd6 Psmd11 Psma2 Cdk4 Psmc3 Ubc Psmd14 Psmd7 Psma6 Psma7 Psmd13 Psma5 Psmd2 Psmb3 Psma3 Psmb1 Psmb5 Psmc4 Psmb4 Psmd8 Psma4 Psmb6l1 Psmc6 Psmd12 Psmb6
Psma1 Psmc5 Adrm1 Psmc2 Psmc1 Psmb7 Ubbl1 Rps27a Psmd1 Psmd3 Ccnd1 Psmb2 Ubb

Pathway: Ubiquitin-dependent degradation of Cyclin D
Identifier: R-RNO-75815.1
